Factor: POU5F1 (POU class 5 homeobox 1)
Species: Homo sapiens
Database: ChIP-Atlas target genes
Method: ChIP-seq peaks within 1 kb of the transcription start site, averaged over public experiments; at most 1,000 genes are listed

Genes ranked by mean peak score (1000):
REST STAT3 MTRNR2L2 OBI1 MTRNR2L8 SNRPN NANOG PRICKLE1 AHCYL2 DAGLB PIPOX SRRM4 ZBTB4 POLR2A FLAD1 RGPD2 RGPD1 DNMBP SLC2A14 FAM227A CBY1 GIMAP5 FAM120B SOX6 C1R
NADK TACC2 HDAC9 WNT5B CD200 FBXO40 ELL ANK2 BRINP2 LRRTM4 LRRTM3 SCNM1 LYSMD1 E2F7 IER5L GID4 ATPAF2 SPRTN EXOC8 DUSP12 USP44 GDF3 LINGO1 RIF1 SLFN12
MED12 KIFBP NOTCH1 STOX2 ADI1 UBA1 NRG1 AHCY NEUROG1 MTRNR2L9 ZNF343 FCHO1 PCSK1 CDH10 FGFR2 NRARP FAM153B PDCL GADD45G NUF2 CNOT12 PMEPA1 ESR1 ANKRD26 CNPY1
FOXP1 MACROH2A1 SET DPPA4 MTF2 MTRNR2L10 PLAGL1 INKA2 ETV1 ZNF532 POU2F1 HESX1 CHMP7 RAD54B HOXB1 FSBP PHF12 THBS2 AFF1 XRCC5 FGD4 ING4 ZNF428 CCL2 LMNA
TMED2 ATAD2 ATF6 AASDH OPA1 MEX3A ST18 RPL22 FBP1 SACS CLPTM1 ZMIZ2 SNX17 EIF2B4 PPP1R15B PHLDB2 TMEM39B SFXN1 PCDHB5 TUBD1 RPS6KB1 AK4 GSPT1 KIFC3 C10orf88
HK2 SSR2 SMARCA2 THEM4 RBBP5 TUT1 SF3A3 SPIC SH3PXD2B INTS6L TRMT61B GBA1 AURKAIP1 KMT2B LTBR ZNF202 GALNT8 SCNN1A HEMK2 KAT6A SLX1B SLX1A BOLA2B BOLA2 ZNF793
TMEM248 WDR74 FRG1 UBC JAG2 ARHGAP42 MAP2K5 SEC14L1 PAQR3 SCOC KLHL12 MED23 PSMD9 HPD WDFY2 HORMAD2 CCDC169-SOHLH2 CCDC169 POC1B-GALNT4 CD300LB CDC14B MTRNR2L6 GCNT2 PLCH1 PAFAH2
SPAG9 ZNF341 ZNF589 SGMS2 NTMT2 BNIP1 GRWD1 CDX1 UBOX5 FASTKD5 ATR SETDB1 CCDC146 TBC1D16 ILF3 EIF2B5 NME1-NME2 NME1 DDX59 DBF4B THRA MRPL24 PKM SASS6 PRKRIP1
IFT38 VTA1 NMBR ZNF350 CHD9 DDX31 LGI2 GALNT4 FILIP1L BOLA2-SMG1P6 PUM3 CREBL2 AKIRIN1 DCP1A PIP5K1C CFLAR DSTYK IL17RD ATF7IP NDUFAF5 ESF1 MED18 SSBP1 DCLK1 TCHP
KLHL5 ATAD5 HEXB CAMKV HIP1 IFIT3 RPL38 SRFBP1 ZNF101 RFX4 ADNP STK32C LRRC27 EIF4E3 GSN VIRMA CDH6 ZMPSTE24 MTMR9 RASSF10 MAPK8IP3 CCDC59 TMEM242 HMGB1 TSLIG3A
EID3 SLC33A1 MEIG1 ZNF469 SMAD3 FAM219A DNAI1 SAMHD1 ZNF408 ARHGAP1 PBK GPN3 FAM216A KLF5 RETSAT EIF3F NDUFS7 DNAJC25-GNG10 DNAJC25 RAD21 NUP155 SEPSECS MRPL44 ITGB3BP EFCAB7
VCPKMT DDX20 TBXT KDM3A TFPT PRPF31 PLAC8 TP53BP1 ANKRD17 AVEN NFX1 MRPS31 BORCS7 SECISBP2L SF3B5 COX16 SLMAP RPL27 CDC7 OPA3 UCHL5 RO60 ESRP1 SLC25A32 DCAF13
TMEM41A NDUFS3 KBTBD4 USPL1 TRMT1L SWT1 SRSF10 ZBED10P ZBTB17 EIF2D CCDC92 VPS29 RAD9B G6PC3 MGST3 GTF2H2C RABGAP1L UGT1A6 NCAM2 COASY SIRT4 LAMTOR5 NFAT5 NBPF1 RAB4B
CWC25 SMG5 F2RL1 PEX3 ADAT2 PBX1 ZBTB37 DIAPH1 TRIM22 DDX23 LRRC37A3 RPS7 GPR137 DPYSL2 ZBTB40 SLC25A51 SLC1A5 VPS4B NUP107 KNTC1 KRR1 SHROOM3 FAM24B JAG1 HEATR1
GSTO1 DCLRE1C SYNGR4 HSPG2 ZNF384 CER1 TRIP4 MIS18A TMEM101 UBQLN4 LAMTOR2 ALG14 DESI2 RALGAPB ACSL1 SLC24A1 INTS14 XK WDR36 ERCC2 MAN2C1 CHD7 FASTKD2 GTF2H2C_2 CCDC107
INTS12 GSTCD UBB PPP4R3B C19orf53 GTF2H2 CCNT1 ETV4 PROM1 DRG2 TOR1AIP1 AP3B1 TARS1 DCT PPIP5K2 GIN1 TMEM222 C17orf75 PRCC CUL2 RUVBL1 RHCE PLEKHG2 SLC22A23 MRPL54
RPS29 ABCB8 INTS7 DTL C22orf39 NUP153 KMT2A ZNF879 GTPBP10 DENR TSFM SNX16 POLR2J3 SERPINA11 JADE1 GPC6 BANP TMEM245 SKIC2 NELFE SFRP2 RAB18 CNR2 CUEDC2 KDM8
MRPS18C HELQ NUDT15 GTF3C3 EXOC5 AP5M1 ZNF839 CCDC86 EIF1AD BANF1 SMG7 PARVG TATDN3 NSL1 BOD1L1 COMMD2 MMACHC DMAP1 CCDC163 SNRPB2 ZNF563 ZFYVE1 RAB5IF IPO11 FRA10AC1
FAT1 POU6F1 PRRC2A PDE4D MRPL19 ZNF609 GTF2B APH1A LAMP1 RPTOR PARP16 HCN4 MRPL45 C9orf72 ZW10 RHD MTIF2 MEF2C DLL3 KHDRBS1 TBX3 SMARCB1 POU5F1 DYNLRB2 OLIG3
EEF1A1 CCDC88A PPP1R11 KLHL20 ETV5 CHST11 SACM1L RPS19 KCNIP4 LONP2 ABCC11 RBM7 C11orf71 PIGBOS1 PIGB CDK12 SLC39A3 QPRT PGK1 TBC1D19 NAT10 DDX41 SLCO4C1 SLC2A11 GTF2H4
GINS1 INTS9 HMBOX1 AXIN2 SELENOH ZCWPW1 MEPCE FOXN3 MTRNR2L1 CBX5 NODAL CHMP4B STAT1 DHX8 CRIPTO ZNF576 IRGQ AAR2 GTF2F2 COPS7B BLCAP RNASE9 PALM2AKAP2 CALM1 PES1
FAM185A HNRNPH1 AQR PLS3 SAFB2 SAFB ZNF613 KIF15 KIAA1143 RPL37 DYRK1B ALG8 KNL1 PAXBP1 ZBTB45 PRRG2 NOSIP TEFM YEATS4 RABIF APBA3 HBS1L WDR4 ATOH1 KANSL3
FZD10 EDEM2 SUPT7L SLC4A1AP MRPS14 WDPCP MDH1 CCAR2 NFIA LSG1 BAZ2A IFTAP ADAMTSL1 TTI2 PGBD4 MFF EMC7 IPO4 PSMF1 CCDC28B RBSN RFX5 OS9 DHX16 DARS2
CENPL NUP214 MED31 C17orf100 RPL24 LPP SDAD1 LINS1 SNRPE SLC30A6 SNRPC FAM149B1 ECD ZFP64 RBM17 KDM1A BRF2 TAF11 CFAP69 RRM1 NDUFA9 AKAP3 CLPB THOC3 BRAP
ACAD10 STX18 ITFG2 JPT1 DUS2 DDX28 ASNSD1 ASDURF RIMKLB LPCAT4 GMFB DDX50 BUD13 NPAS4 TTC31 CCDC142 ATG4C TXNL1 ALG10 KCTD5 DHRS3 TEX14 RAD51C GJC1 USP21
SSBP2 FAM228B DUSP10 RPL3 ILF2 C1orf210 ZCCHC4 MAP1B POFUT3 C2CD5 ABHD16A RNF43 WASHC2C RPS12 NMNAT1 LZIC CALCOCO1 RFC3 POLG MOB4 TFB2M PDPN GFOD1 CNST TIMM50
ASB7 PLEKHM3 PEX11B NCAM1 MRPS23 MTBP MRPL13 UEVLD TIA1 OSCAR NDUFA3 GSTA4 EID2B TYW3 PPP2R2A CRYZ LTA4H SPNS1 RASSF8 ZNF106 COPS7A YTHDF2 NEMF PRKAG2 TERF2
UTP3 COP1 CDKAL1 TNPO2 SYNPO2 SASH1 SRRM1 TMEM14B ZYG11A BLOC1S5 GORASP2 TRIAP1 KXD1 MTFR2 L3MBTL4 SLC16A1 MRPL55 SDHAF3 RANBP2 BLID SLC39A13 APTX TLL2 CNIH4 WDR11
SF3B6 DCAF12 POLE3 C9orf43 NSFL1C RPS3A INTS5 TTC14 TIMM22 SUGP2 ARMC6 MRPS15 CCNG2 WDR43 PBDC1 BOD1 FOXJ3 REXO1 RNF139 PLCXD1 LIG4 FAM227B DTWD1 ALG10B ABHD13
GEMIN7 PPIB GARS1 DPY19L4 SERP1 EIF2A TMEM14C RPS26 HIKESHI SEC22C CIMAP3 IFNAR1 CRTC1 BRIX1 POLDIP3 GTF2H3 F11R EIF2B1 VANGL2 CRB1 VMO1 ANKRD28 PUS10 VCPIP1 C8orf44-SGK3
STX8 CFAP52 COPS4 UFD1 TSTD2 NCBP1 EIF2B3 CDC45 FNTB EGFR ZNF595 TDP2 OLFM2 HINT3 ARID5A ACOT13 GABPA ATP5PF POLR3E STX16 LRIG1 ZNF165 QTRT2 CCDC191 POP7
GET4 AARSD1 POLR3B TSSC4 IFRD2 HNRNPD C5orf15 MIA3 DYRK4 ULK4 OR51H1 C1orf74 PCBP2 EXOSC5 BCKDHA C12orf57 AHCTF1 SPATC1L PITX2 TAL1 CCDC174 TMEM208 FBXL9P SRPK2 SPRY4
TET2 VPS33B MBNL3 PCDHA10 NOLC1 MCRS1 HEXIM2 TBL1X PHLPP1 CXXC1 DUS1L PEX13 PABIR1 EPG5 KDSR AUH PIP4P2 TMTC3 RBM42 NUDT13 CEP290 GDF5 CEP250 GRIN3A ASXL1
RPIA DCAF10 BMS1 NDUFS4 MB21D2 GPATCH1 UBAP2 PPP1R12B CWF19L1 DHX32 HNRNPA0 SMARCD2 LEKR1 ATAD3A ZNF268 TIGD1 EIF4E2 NKTR PPP6C CNEP1R1 TNRC6B LRIG2 H2BC6 CCDC97 HEXA
COX6C TIMM9 KIAA0586 KATNAL2 HNRNPA1 FAM168A CALM2 RPS6KB2 PHB2 SPATA13 ZFYVE27 NDC80 METTL4 MAPKAPK5 INTS4 GTPBP1 CTNNA1 LGI1 SMG8 TRUB2 DPP9 COQ4 PCM1 RND1 MAP2K7
INO80B LIN28B USP48 RCOR3 ARHGEF11 AP2S1 ALKBH3 UBE2Q1 SDR42E2 PPIA RPL36 TBL3 CPOX LPIN1 NAPG SMN2 SMN1 NDUFAF1 PITPNB NR2F1 PPME1 C2CD3 CYCS ATP5MC2 GNG3
BSCL2 FITM2 YJU2 TMEM115 NDUFB3 NAPA HYCC2 TMEM260 ERMN B3GALNT2 MEMO1 PAGR1 NEBL MRPL1 KDF1 BTRC OGDH EMC4 EGLN3 PXDN COA6 NR1H3 ACP2 RPS20 RAD51AP1
FERRY3 ARHGEF12 LINC03103 OXNAD1 DPH3 FNBP4 UGT2B10 SHB EIF4A2 STAG1 NUCKS1 NDUFC2-KCTD14 NDUFC2 CSTF1 AURKA RAD54L2 GABPB2 SAR1B ISY1-RAB43 ISY1 NFIB SLC35A5 ATG3 KPNA6 MYL5
MNAT1 EPB41L5 B9D1 CDK5RAP2 SLC35B1 FANCD2 ZNF284 MCOLN1 CD2BP2 NFYA ELOF1 TBPL1 MRPS11 MRPL46 MDM4 EEFSEC PLEKHA5 ANP32E ATPAF1 TTC13 AP2B1 RBL1 METTL9 CCNI PNPT1
DHX36 HTRA2 PPOX PSMA1 FDPS RSRP1 PNKD H2BC4 USP30 MRPS35 AKT2 NOP16 HIGD2A F11 ABCF3 PPP6R1 IQSEC3 HES6 TMEM114 EIF3B SYS1 PRKAB2 CHD1L ARMC1 RACGAP1
